Organism: Macaca mulatta
Source: Gene Ontology annotations
Aspect: cellular component
Evidence codes: IBA biological aspect of ancestor; IEA electronic annotation

Genes annotated directly (1):
- TRADD (TNFRSF1A associated via death domain): part of, IBA; IEA

Genes annotated directly: part of, IEA (7):
- LTA (lymphotoxin alpha)
- TNFRSF14 (TNF receptor superfamily member 14)
- TNFSF14 (TNF superfamily member 14)
- TNFRSF1A (TNF receptor superfamily member 1A)
- LTB (lymphotoxin beta)
- TRAF2 (TNF receptor associated factor 2)
- LTBR (lymphotoxin beta receptor)

GO term: tumor necrosis factor receptor superfamily complex
A receptor complex that contains one or more members of the tumor necrosis factor (TNF) receptor superfamily.
Identifier: GO:0002947
Parent terms: is a signaling receptor complex
